Organism: Homo sapiens
Source: GeneSigDB
Tissue: Breast
Study organism: Human
Platform: Agilent_HumanGenome
Source paper: PMID 18438415, Table2.11

Genes (26):
- AC116614.1
- ADM (adrenomedullin)
- ADRA2A (adrenoceptor alpha 2A)
- CD247 (CD247 molecule)
- CD48 (CD48 molecule)
- CD52 (CD52 molecule)
- CD8A (CD8 subunit alpha)
- CXCL14 (C-X-C motif chemokine ligand 14)
- F2RL2 (coagulation factor II thrombin receptor like 2)
- FAXC (failed axon connections homolog, metaxin like GST domain containing)
- FRZB (frizzled related protein)
- GIMAP5 (GTPase, IMAP family member 5)
- GZMA (granzyme A)
- HOXA10 (homeobox A10)
- ITGBL1 (integrin subunit beta like 1)
- LCP1 (lymphocyte cytosolic protein 1)
- MIR99AHG (mir-99a-let-7c cluster host gene)
- OGN (osteoglycin)
- PLAAT1 (phospholipase A and acyltransferase 1)
- PLEK (pleckstrin)
- RAI2 (retinoic acid induced 2)
- RUNX3 (RUNX family transcription factor 3)
- SLC40A1 (solute carrier family 40 member 1)
- SPP1 (secreted phosphoprotein 1)
- TRBC2 (T cell receptor beta constant 2)
- VGLL1 (vestigial like family member 1)

Signature: Breast_Finak08_26genes
Table 2. Description of genes in the 26-gene stroma-derived prognostic predictor Agilent Probe ID's obtained from Supplementary Data Table with 163 training genes
